Transcription factor: MAZ (MYC associated zinc finger protein) (part 4 of 5)
Species: Homo sapiens
Database: TFLink, small- and large-scale evidence

Targets, continued:
SPTSSB, NHEJ1, CRKL, INTS9, AARD, CENPB, PPFIBP2, SP5, EFCAB13, OTULIN, NHLRC2, TMED2, WTAP, CDCP1, IMP3, ALKBH2, CZIB, LYPLAL1, NEIL1, ARHGAP11A, ZNF333, DNAL1, PAPOLG, SOWAHD, CLDN5,
ATAD1, VPS16, ZNF155, SLC30A3, SNX21, NCDN, EFNB3, CREB3L3, RPL12, CADM2, APAF1, TNFRSF13C, C17orf113, DDX27, RELL1, MTCL3, MYNN, RCC1L, HLA-DOA, CHST14, XRN2, ATP1B2, LRP5, KLF10, SLC4A7,
FGD6, TYK2, SRP14, SREK1, PPWD1, CHAT, RASL10A, CRCT1, RASGEF1C, USP48, B3GALT6, ZFP14, TTC5, PIK3CD, KREMEN2, SLC52A2, KIR2DL1, SCNN1A, PLK3, FANCA, CLCNKA, GPATCH4, NOVA2, RPS15A, TSPAN11,
CTSS, BIRC2, MRPL14, SIRT6, ZNF581, MAP3K3, TSPYL5, GPR137B, NOAZFP, IGSF22, CTR9, PHF5A, SCAND3, TP53I3, MGST2, GDF15, CRK, IDH3G, HYAL2, PRNP, FZD7, SPDYE4, LLGL2, MRGPRF, MMP14,
ZNF726, DNAAF9, LIM2, SLC51B, RBBP9, SYNM, VSIR, PPP1R15A, FAM228A, CNTNAP2, DEF8, VTI1A, HDAC7, PTPRU, TRPM4, KRT19, GLG1, CDYL, NOL4, CFAP53, KIR3DL2, OCA2, GFY, MLLT3, PDK3,
HOMEZ, INO80D, TMED1, FAM86C1P, DYNC2LI1, RASSF1, BPIFA2, BORCS5, C1GALT1, SCGB3A1, TNFRSF6B, TRAJ6, TECTB, OSBPL7, HIP1, ACE, ZBED3, KLF1, PAX5, INTS14, YEATS4, CD164L2, ZRSR2, LGALS2, NPM1,
CORO2A, QARS1, ODAD3, DNAAF10, RAMP2, SND1, ZNF160, NMB, ENDOD1, KCNV1, ZNF554, TERF2, HACD3, CCNF, LRRK1, CDO1, TRIO, PIP5KL1, IGLV1-51, NPC2, NF2, TAX1BP3, STARD8, SLC46A1, BTD,
CBFA2T2, MICOS10-NBL1, LARS1, APCDD1L, TARDBP, PRKCB, BDH1, NDUFB1, FOCAD, S100A12, TALDO1, ABR, CD2BP2, PIK3R5, HOXA9, FAM241B, CERT1, RAB20, GLO1, NDUFB11, ZNF260, FAM20A, ARK2C, COMMD8, OGDHL,
NUP188, SPSB1, PPP6R3, PDZRN3, ZBTB14, GLIPR2, ATIC, SERPINA5, CNPY1, SYCE2, STIP1, NEMP2, ALKAL1, TMC7, RXRA, KLHL32, HSPA1L, KANK3, STX16, MFSD8, C3orf52, MTHFD2, MDM4, PAXIP1, MTMR12,
RNF207, UBE3D, USP8, ASB10, SYCN, EGLN2, POLR3H, CXXC1, DNAH10OS, CUTA, COL9A2, STX17, TAF7, POLD3, CD1D, ZNF425, SGK3, FTCDNL1, MAP6, NPM2, NPL, HTR1D, FAM76A, FANCI, APLF,
SSC4D, CEBPB, MTRR, MRI1, CEP63, METTL14, EBAG9, GABRB1, ARMC2, TARS1, REV3L, AHNAK2, ARRDC3, ACACA, TPRA1, TIMP3, SNX9, CSRNP3, DEK, SRCAP, COL19A1, THAP3, HOXD1, TENM3, TMEM109,
HNRNPA3, PAK6, CLUH, KDM4D, ERCC2, PDGFA, LGALS3BP, UNC79, POLR2C, ZFHX2, GPR21, NUDT22, RALGPS2, CAPRIN1, CDK5RAP1, MMD, LBHD1, LYRM1, PICK1, GADD45B, NGF, SMARCA5, CDCA5, GIT2, GNB4,
MINDY4, RIMKLB, NDUFA11, P4HA2, PCDHGC3, ASXL1, TRAJ24, RP2, EXOSC6, ATP1A1, EFCAB5, ALG13, SYNGR3, DECR2, MED26, SUPT5H, RMND5A, PPCS, DLX2, LATS1, SELENOV, ATL1, PHRF1, MPO, MFAP5,
NUBP2, NSUN4, PRMT8, COQ8A, THRB, NEU1, RNASE11, MTNAP1, TINAGL1, PTMS, TATDN2, GSKIP, TRPC7, SLC22A3, ACTR3C, PAK1IP1, DAW1, IDH2, MCCC1, OSTF1, LY6G6D, MRPL42, NUDT4B, CDAN1, INTS4,
MTF2, HRH2, TMEM69, EDARADD, CLPP, PPP2R1A, ZNF749, RASSF3, KCNH2, CTNNA3, CES3, EIF2AK1, KIAA1191, SPATA13, CDH2, SLC41A2, KLHDC2, ENOPH1, KRTCAP3, MTFP1, KLC4, C14orf132, ZKSCAN7, IPO7, BZW2,
C5orf47, TJP2, GAK, FBXO27, MOCOS, RGCC, DNAJB14, ARID4B, CPLANE2, IFT172, TUSC1, STRIP1, NFYA, ECD, TBC1D23, C16orf89, CCP110, ELAC2, PSMC1, ACTRT3, CCRL2, C1orf105, ENPP1, NSMCE4A, TOM1L1,
ANKRD35, CYTIP, ZNHIT1, POLR3C, IPO4, TMEM160, SIGMAR1, CYP2J2, NRARP, CLN6, CD2AP, PAAF1, TSLP, ATP5F1C, ZNF362, ZNF280D, UBR1, MISP, SORT1, SH2D5, CHPF, TTC3, ACOT7, NFKB2, EPHA2,
MIMS2, TLX2, TP53I13, B3GNT9, TSLIG2, TTC8, UPK2, LRRN2, EIF4G1, SSU72, CLDN11, ANKRD44, XK, NF1, SDR16C5, PCK2, SLC2A10, PHF12, SMIM8, RCOR2, CCNG2, FBXO46, OR5A1, DCAF5, COL2A1,
SMAD9, SRRM2, ACTL6B, ZNF780B, GLB1L, COX16, EHHADH, PDE1B, MAP2K2, USP28, SMAGP, CRMP1, BMI1, HSD17B4, PRMT6, DENND5B, SPRR2A, NAV2, COMMD1, CHRNA5, IL9R, MECP2, PHF10, COL6A3, MRPL17,
RPS6KB1, MTA3, UBL7, ASNSD1, KCTD12, ATP5F1D, AMPD2, CORO1B, RCC2, BRINP2, SESN2, TLNRD1, MTRF1L, SBNO1, P4HA3, ANO6, CFAP100, GRB7, CEP152, PSPH, LRRC14, PCDH9, OSR1, ANKRD52, AGBL3,
PREP, GTSF1L, LYPD3, HOXB6, CFAP90, NMNAT1, ABHD12, PROSER1, FAM221A, TMEM135, ABLIM2, SAMD8, IDE, C19orf81, MAP6D1, IGHV1-69-2, PFKL, VGLL2, DENND1C, COPS8, TAPBPL, URGCP-MRPS24, KRCC1, RRAD, RPGRIP1,
IFFO1, ISCA1, CDC20B, ID1, DRC11L, ANKRD7, INPP5J, UBE3B, ASB17, SBSN, SAXO2, MPG, MTG1, PRKD2, KCNG3, SMCO1, IRF2BP2, HAND2, RHOA, WDR6, COA1, CCDC117, TNPO1, AJM1, PKIA,
MRPL2, ZSCAN21, PRR4, C5orf22, GRIK5, P2RY2, HORMAD1, STK24, EPB41L4B, PPIL2, TMEM266, PALLD, ADAMTSL1, HSPB6, SMG9, NXT2, BAMBI, STRIP2, NRBP2, ATP12A, TMED10, INPP5F, MLNR, BHLHA15, PPP3CB,
POLR3E, MAP3K21, ST3GAL4, ZNF423, FBXO36, MRPL21, ZNF550, SLFN11, PIGV, PPP2R3B, PKLR, FHIP2A, APBA2, APTX, PNMA2, SH3BGRL, QKI, AMPH, SHC3, TM9SF3, CCZ1B, NEK3, ZBED4, NCBP2, CORO2B,
PFKP, CCDC169, PICALM, CACNA1F, PRODH2, PPDPF, STRAP, POLN, GSTM4, PPFIA3, PSD, METTL17, PTPA, WDR73, AFG3L2, TEX14, UBXN7, ITM2B, ZNF138, VCF2, XYLT1, CEBPZ, GAL3ST3, LLPH, ZBTB18,
WDR7, DMRT3, COMMD4, SH3GL1, WDSUB1, TTPAL, WNK1, IL15RA, TMSB15B, CYRIB, ABHD16A, NKX6-1, ANKRD28, EPB41L3, HOXA4, OTULINL, RESF1, NOL12, ZNF226, ECH1, ZNF367, DHX15, AP5S1, HECTD3, SEC61A1,
SRP72, VSTM2B, GPC1, CAMKK2, C3orf80, MGST3, GON4L, ARHGAP30, SMIM26, DISC1, GABRP, SGCE, CCDC18, IFT74, ZDHHC3, PSMG1, ZNF235, SUN2, CAMK1G, ARMCX5, TOR3A, PLEKHO1, CKM, SCN8A, PBLD,
TMEM52, ZC3H13, USP51, LHFPL5, ERLIN2, CD74, MAGED1, UQCC1, STX4, HIRIP3, MTHFD2L, HMGA2, IGSF9B, TXNL4A, ACR, RNASEL, PCBP1, KCNJ13, ERLIN1, SPINK8, PXMP4, TMEM63C, UBE2L6, SNX19, SLC10A3,
BTN2A2, MND1, ADAD2, CC2D2A, SLC7A7, L3HYPDH, RND3, COBLL1, ZNF670-ZNF695, ALDH8A1, SRMS, DAXX, CCNE1, HOXA6, OR6Q1, PCYOX1, NUP210, SRFBP1, ODF2L, DDAH1, FAM217B, POLQ, PYGM, TOMM5, KRIT1,
SEMA4A, OGFRL1, WASHC4, HSPA4, POGZ, ZFP69B, CXorf38, SPDYC, LZTS1, B3GNT8, SLC15A1, SLC2A13, TRIP10, OTUD7A, DDIT4, PEX2, CDK8, PIP4K2C, SOX8, CDKN2B, RPL7A, SFT2D3, GK, LTAP1, RNF111,
HMX1, CYP26B1, NKD1, AK1, HOXA11, HAUS2, RFXANK, GDAP1, LARP1B, CRYBG2, SRI, AHSP, ZEB1, WDR83, ATPAF2, PRSS35, FAM50A, CLCN7, TMEM170A, SLC61A1, ZNF768, ACTMAP, MAPK8IP1, HOOK1, DGKD,
CCDC88A, SERF2, AASS, ZKSCAN2, NVL, CPNE1, GPN2, PRDM2, LAMC1, WNT5A, CDKL3, PPARA, LAMP1, CTPS1, COA8, SOWAHB, MUC1, RASGRF2, APOL4, REEP1, SUSD4, SUCO, ATP5PB, LGALS1, CENPC,
BMPR1A, TRAPPC11, ZNF606, PDS5A, JMJD1C, KLK9, MAP4K3, TDRD10, TUBAL3, ELMOD1, GATM, ISM1, MMP24OS, TRDMT1, PENK, TAF6, TRAPPC2B, ARHGAP22, APOBEC3G, ZNF850, ACOX3, AHSG, ELF4, MEIS2, ADPRHL1,
IL19, FOXS1, WNK2, EEIG2, ABCC11, BBS7, CHRNA3, SELPLG, TTYH1, LRSAM1, AUH, H2BC18, UCHL3, SGPP2, KIF19, CABLES1, MPDU1, TMEM184A, OLFM2, HCFC1, ENAH, FILIP1L, CISD3, ZNF517, TWF2,
PPP1R14C, FBF1, CCN6, STK32A, ILRUN, RIPK4, DOLK, ADCY3, SLC71A2, FGF14, ST8SIA2, DHRS9, ART1, AVIL, DMRTC2, UBQLN2, RRM2B, CHAF1A, UCP2, NRG4, PGAP2, CFAP97, SLC26A11, LY6K, SQOR,
MDFIC, SNUPN, ZCRB1, ADAMTS2, DLG5, RWDD2A, PAQR8, JUNB, VPS26C, NCOR1, PDLIM5, TTC9B, ZFP91, PLEKHM1, NPTXR, BACH1, CEP44, ACADM, STAM, HSD17B10, CPNE8, ATP6V1B1, NDUFAF1, LAMTOR3, L1CAM,
CTBS, IARS2, SLC16A10, INHBE, LINC02694, KL, EXOSC10, PRKAB2, GPRC5C, MYO10, CHCHD10, SOX5, IK, NINL, TPPP, SMARCA2, VAMP3, KY, SPATA12, SRSF4, GOLGA7B, SPIN1, PHF7, CSNK2A2, GAD1,
DPM3, BIVM, DYNC1H1, GALK1, PPP4R4, ARID5A, SNED1, SMIM15, ZBTB16, RANBP17, SLC39A6, ATP5IF1, SAMHD1, SLC4A4, VOPP1, KCNK9, TIMM10B, PTPN4, COPS7B, COL4A3, ALS2CL, ATG16L2, CTDSP2, NUB1, TOLLIP,
ZNF487, NFXL1, FATE1, ZYX, TMEM71, TCF4, ZCWPW1, TSNAXIP1, CACFD1, BTBD19, SEL1L2, ZNF594, FGFR3, DAGLB, CEP68, TMEM38A, ANAPC1, RAB4A, GCN1, TUBG1, ZNRD2, CSMD1, COQ6, ATRNL1, TRIB2,
NAT1, NIPAL2, ALDH5A1, TBPL2, GNB1, FOXO4, CAGE1, MDS2, FAM169A, TNFRSF11B, SMIM24, GSTM2, MTRF1, DLG1, AGBL2, RPL10A, HMGN5, CIBAR1, DCHS1, SLC17A9, CFAP44, KCNJ10, DCLRE1B, FKBP4, ABCC3,
P2RX5, KISS1R, SSC5D, FIS1, EPS8, TTF1, SSTR2, DOK6, FIBP, DNAJB6, ZNF582, OR2T3, MIGA1, EEF1E1, BEGAIN, TMEM86A, SMAD3, PRPF6, HS3ST3A1, TSPAN32, KCMF1, TSPAN10, PHLDB2, MMP23B, ONECUT1,
HSPA12A, PURG, RD3L, DCUN1D2, PITX2, BRD8, VKORC1, PSMD8, RCOR1, HIPK3, TMEM51, LDAF1, CMPK2, ESRRB, TAFA2, PIK3CB, STRN3, MRPS10, PPP4R3A, FNDC11, ZNF671, ZFPM1, PAWR, RANBP9, REEP4,
ITGA7, FBXO10, FAN1, TRMU, SMIM32, YIPF4, CLBA1, UPF1, SDF4, SMARCAL1, ZNF677, TOMM20L, SLC4A1, KLHDC8A, MIF4GD, ACP1, SUCLA2, SEPTIN7, CILP, FAM194C, CCM2, RPL24, BLTP1, SCOC, ZNF223,
RDX, MOB3B, MAU2, SPARC, IER5L, CLVS2, ANXA11, CYB561D2, PARP15, WDTC1, GPR107, MICALL2, UBC, SLC35H1, FAM186A, SLC66A2, INSM1, NPIPB2, RCBTB1, JAGN1, TRIM26, ANO9, ELF3, IL17RE, MFGE8,
CHAD, ANKRD65, TSSK3, STMN1, KDM3A, HNRNPA2B1, PIGN, DHH, TM6SF1, UBE2D4, APOL1, NKAP, NDUFAF3, CBLN1, MANF, SART3, ICAM5, BPIFA1, RPH3AL, GTPBP8, FCRL1, LINC02914, CCDC57, COMMD3, PLD1,
MPV17L, MICOS10, GZMM, TMEM177, TPRG1, CYSTM1, P2RY8, SLC9A2, FTCD, H1-4, PDF, UBE2T, EPHA5, IGSF10, TADA3, JOSD1, HDAC1, EBP, HERC4, ADAM15, RBM47, NAB1, VSIG10, TIMM8A, CCKAR,
FUT3, ATP9B, DROSHA, UBE2O, ZBTB46, SOWAHA, PERP, TPGS2, CHD5, YAP1, ST6GALNAC6, WIPF1, E2F5, TXNDC12, RCL1, POLI, HPSE, SSUH2, AMN, ZNF625, DPYSL2, ZNF736, NCAPH, NPSR1, NAP1L4,
HLCS, BAIAP2L1, IFTAP, SERPINI1, ARHGEF4, GCHFR, ZFPL1, CCDC59, DGKB, GALP, UTP14A, PRCP, GCLM, GSG1, TBC1D10B, MRPL19, SSH1, TMEM200B, BCAN, HOXC6, CDK3, TAS2R14, IL15, CC2D1B, C6orf89,
CHMP7, TMEM72, PLXNA2, CCDC88C, USP3, CAMLG, AP2M1, GPRIN1, SLC1A3, TOP6BL, TEDDM1, NUS1, MBD6, CGRRF1, ZNF611, ACSF3, TUFT1, DPH7, EIF2S3, CLP1, PPIL3, SLC19A2, ZNF91, SLC38A3, APOC3,
LGI4, GINS4, UQCRB, RBM5, LYPLA2, CFAP298-TCP10L, SIK3, RIOX1, CRELD1, SEC24C, TMEM219, SNRNP200, MIS12, PYY, PBX1, MFF, BCCIP, FAM117B, LIX1, NPAS4, TMEM255A, SNX14, RASD2, POGLUT3, CABCOCO1,
PAGE1, PIK3R3, SYT11, FBN1, RTL8B, ENTR1, TSNAX, CFAP20, CHRNB4, NUP205, MROH6, DUSP2, PRAC1, MRPS15, RAET1E, ARID2, PIK3R4, CCNL1, MTUS2, ANKHD1, PDE11A, SLC15A4, DIO1, SH3GLB1, DHRS2,
PLK4, NOLC1, GSDMA, ATOH1, ANKS6, TCF12, MADCAM1, SEMA5B, BEAN1, CNOT10, DSC2, H2AC7, THUMPD2, SPCS2, FPGT, NUMA1, CCDC62, PPA1, RPGR, SLC23A2, RNF182, CBR3, LCE3D, RAB5B, TRIM58,
ASB16, HTR6, LRRC36, FBXL16, USP31, FEV, PANO1, GUCY1A2, EARS2, RLIG1, AKAIN1, SBK1, AHSA1, DUSP22, WASL, SP8, EIF4H, ELAPOR2, GTF3C5, ARHGAP29, VAMP4, SSH2, EAPP, ZCCHC4, RSL1D1,
KIN, KIF20B, MRPL49, ADIPOR1, TMEM39A, FCGR2A, HP1BP3, WBP11, ZNF548, TSPAN7, SF3A2, SWT1, CT62, VSTM4, SKIC3, ADHFE1, PODNL1, CEP57L1, PSME3, P3H4, PHB1, BCL2L1, MTCP1, RPUSD4, KLF15,
NFATC1, CDH1, GRIN2D, NPHP1, HSPB9, LBHD2, YY1, TNNI2, DCD, DEMA1, ZMAT2, ZNF17, SLC35F3, EIF3L, TTC4, CFAP91, USP32, DUSP13B, ORMDL2, PARP14, PISD, ADAMTSL5, POPDC3, SEC13, SFMBT2,
SOX18, BECN1, SF3B5, BIRC3, ACSL1, APIP, ZFYVE16, TMSB10, ZNF100, PHLPP1, STXBP6, TRIM59, SRGAP1, IL5, DRC4, SLC4A2, SLC35E2A, GTF2A2, PPM1L, ZMAT3, PIP4K2A, CST9, ANXA5, ULK4, COX20,
STK17B, KRT86, PSMA5, OCIAD1, SEMA4G, RGS16, WFIKKN1, UBOX5, TEX55, DZANK1, PARD3, MRPS23, TMOD3, FBLN7, CDKAL1, ICAM3, CD46, MAOA, NOC4L, LRRC4, PFKFB4, AP1G2, ARK2N, SCG3, RAC1,
STK26, EIF1AY, MS4A6A, ZNF470, ZNF114, FYRD1, UPF3A, LRRC75A, NOC3L, FNIP1, YAF2, FHAD1, APOL2, THUMPD3, PDZK1, PYCARD, SIPA1, TMEM41B, E2F4, ARHGDIA, BHLHE23, RSPRY1, DDX25, DGUOK, SLC12A8,
HMGN2, INO80E, CSAD, FAM219B, CCR10, ATP2C2, XTBD1, GRAMD1C, KNOP1, GPR78, FCMR, ACOT1, CENPX, DEPTOR, FTMT, MPP3, CCIN, TEX48, ATG2A, WASF1, NHERF1, RNF41, USP9X, RBIS, PUS1,
STX11, SLC38A8, SPRY2, KRT80, ZNF793, ADAMTS6, GOLPH3L, DYRK2, POLL, RBM34, DENND3, DGCR6L, ARPC1A, EPAS1, ZNF285, TMEM100, RHBDL3, STX18, NAA30, ATP6V0D2, FAM184A, NKX3-1, CLCN5, WAC, CADPS,
MED19, GMPS, CEP70, CXADR, ALOX5, ZMIZ1, SH3D19, COX6A1, RPS6KA2, FHL2, KLC3, CIDEB, CAMKMT, SASH1, RNASE13, DUSP14, SLX9, CSPP1, MARCHF6, NRAS, IP6K1, ZNF43, SLC44A4, HSF1, ALDH3A2,
MCM4, CPM, GSTM3, AKAP12, TYROBP, FBXO6, SNRPN, C3orf18, PCCA, TUBA1A, HSD17B1, TMEM203, CTNNBIP1, SAMD3, ZNF334, LGI3, SH3GLB2, UPK1A, NAA35, ATG7, ARF5, MRO, NDUFC1, CHST15, FZD10,
TMEM209, ZNF821, SNIP1, RBMS3, TAF1, MCU, ADCY7, TFPT, UQCRC1, SPAG7, SCPEP1, BIRC7, EMID1, RPS10-NUDT3, CASP8, RIMS2, FAM47B, LAMA3, GMFG, EXOC6B, PFN2, RNF185, RFX1, FCHSD2, CAPZB,
AK2, PRR27, WDR18, CFAP61, STK4, TCAF2C, PDRG1, ADIRF, SYT8, HRH1, PLPPR2, GABPB1, TEP1, THOC6, KCTD13, CDC42EP1, CS, ILK, RAPGEF1, LIG4, NOP2, CCDC77, TSPAN31, IMPDH2, EEF1E1-BLOC1S5,
PPFIA4, RIPOR2, PTGER2, MDFIC2, ILDR2, RPS26, PIAS4, UGDH, APC, RPUSD1, SKP2, DEFA6, ZNF598, RAB1B, ZNF530, TPCN2, PGAM2, ST8SIA1, FLT4, SLC2A3, YIF1B, TXNRD3, MOCS2, RALGAPA1, PRPF38A,
RAD23B, DSTYK, SDHAF4, C2CD4C, RAB22A, PSG6, SH3BP1, ABI3BP, DOCK2, ACBD6, WDR91, GCDH, ZNF664, DAB2IP, CTNNBL1, GLRX3, RTCA, NDFIP2, KLK2, MAPK1IP1L, SPHK1, OSBPL11, SCN2B, NCBP2AS2, MIEF1,
CLRN1, ELOA, C18orf54, LTN1, MYCL, CEBPA, QDPR, AP3S1, FNTB, SLC16A4, ABHD2, MVB12B, NR1D1, SAMD4B, RAN, SLC39A13, PLCG1, PAQR3, MSH4, ATG12, NOVA1, ZNF799, MORF4L1, SLC30A6, TRIM55,
PYGO1, NUP160, ANGEL2, ZNF74, TRMT10A, HRAS, ZNF142, SBF2, TESC, LHX6, AIF1L, HNRNPH3, GLI4, C11orf86, NEK2, PSMC3, ARHGAP8, MSH5, VPS72, ZNF217, GGPS1, SYN3, SON, GHITM, OR51G2,
UPK3BL1, SCAF8, ANLN, CCNK, SLC6A20, WDR41, SMG7, ZNF696, ASB9, PSAT1, LIN9, EPB41L5, MAPK10, SWAP70, NAPG, CRHR2, ZYG11A, IRAK1BP1, MAP4K2, PROM2, ESYT1, RAD17, MICU3, SERINC3, DDX4,
EEF1A1, ZNF738, TMEM41A, ITGB5, STX6, SEMA4F, SAP30BP, TMEM129, UGT8, PLA2G2C, DNAJA3, GOSR2, SLC22A14, C15orf40, POP4, PGLYRP3, PDZK1IP1, G6PC3, CHST3, KRAS, SLTM, HMCN2, ABCC9, KIF13B, FSAF1,
FGD1, PPP5C, ZNF521, ZNF804A, PROKR1, HOXA10, ZNF441, ATXN7L1, MTF1, ATP11A, SLC4A5, CXXC5, HDGF, TESK1, EBF1, CDCA2, CLYBL, PLEKHJ1, ADCY5, RAB11FIP1, SPRTN, HMBS, DSCC1, EHMT2, MYOG,
BHMT2, LRCH1, PCSK1, MICB, LRRC20, TTC39A, KCNK12, MRPS21, DENND6A, SPATA4, SPIRE2, CYFIP1, DCUN1D4, TMIGD3, PEX12, UBXN6, ZNF878, ZNF562, TLCD3A, MYO7B, LAD1, ZBTB24, RNASE1, TRNAU1AP, AP1B1,
GIPR, FTSJ3, MEGF6, IFIT5, TLE4, GPR146, SNN, ZNF225, TNIP2, TOR4A, CCDC82, ERRFI1, SF1, NCOA5, SLU7, CNIH3, TMEM8B, PLEKHH3, MUC12, PEDS1-UBE2V1, SLC39A7, AASDHPPT, CLN8, RAB33B, KLF5,
PRRX1, CIAO2A, PROSER2, MSH3, SZRD1, GDF2, ZCCHC2, ZBTB9, SLC35A4, PTPRS, MGAT5B, UHRF1, EPRS1, SURF4, MEF2A, PHYKPL, CD248, LRRC8B, MAEL, TLK1, CCDC197, KIAA0319L, CNIH4, MRPS33, MTMR8,
IQUB, ELK1, SMIM12, PLPPR3, GRIA4, ARVCF, RNF113A, PPT1, SMU1, GCSAML, KRT9, ZNF718, TAF6L, TTC12, PEA15, PMS2, CH25H, RUNX3, RNF24, TMEM200A, EIF2B1, MBD1, PWWP2A, NMUR1, PSORS1C2,
BCAS2, CYP4F11, EEF2KMT, ZPR1, C6orf118, SCAPER, ZSCAN20, NCAN, TDG, SESTD1, DCTN5, TTC28, DPP7, ITGA8, TIPARP, ARHGEF2, C8orf74, MMP24, ADISSP, EIF1AD, BSDC1, SOCS4, SLC25A38, HRCT1, MAP4K1,
PCLAF, DCPS, WDR87, ZNF624, FBRSL1, PIF1, KCNK6, HELB, TBC1D16, P2RX7, CPED1, CRIP2, REXO5, MINDY2, SOS1, ARID3B, NEMP1, MRPL34, CSRP1, PEG10, EPHB1, DDX54, CDCA4, MRPL1, ZNF18,
ITGB2, CD6, SMIM39, LRRC8D, C12orf57, GINS1, ZBTB8B, OVOL1, POLG, GAL3ST1, VCL, ITGA9, ZSCAN23, GEM, GPR15LG, TNFRSF10B, CLDN3, CNOT8, TPRKB, CRYBB1, ORAI2, CHRNA1, USP16, KLHDC3, TADA1,
CEP170, CCDC85C, IGFBP6, EFCAB14, TMEM106A, SHISA5, C5orf58, YARS2, PIGC, TMEM74B, CNBD2, TSPAN33, CPD, CCDC87, LCMT2, PRADC1, PLEKHH1, COX6B2, TMEM150C, DIS3L, CDC7, ATP5MK, SMYD5, ZNF480, PRKRIP1,
CARS2, AKAP7, TRIM35, ZNF549, MAN1A2, KITLG, POC1A, ATM, ACTN4, TYW2, ZBTB33, LRATD1, ATAD3B, LHX2, QRFPR, SNX11, TRIM46, RBFOX3, IRAK4, PHACTR1, SOCS1, ZNF792, POLR2E, PTPRT, RCAN2,
TMEM278, CASK, IL5RA, EFNA1, PAQR5, SEC14L1, ZFP64, BAG4, GP6, CHST8, NLK, CFAP206, KIAA0040, NPHP4, SDSL, GLIPR1L2, LRP2BP, PARP16, LIFR, MZF1, MID2, ITGA1, PDPN, TRMT1L, CCDC177,
RUNX1T1, TMEM158, HS3ST5, LHX9, PAPSS1, PLPP6, NDUFA13, ZNF773, CCDC32, GALNT3, SUMF1, FOXD1, CCDC93, BCL3, PXMP2, NLRP14, ACD, SELENOM, PRRG4, CXCL3, RRM2, WFDC3, TBC1D25, CRBN, TRBV7-2,
R3HDM2, DHX30, RAD54L2, CDT1, KLHL42, PGAP3, CAST, ZNFX1, TOP1MT, NDRG1, CPTP, KALRN, DGKQ, OGFOD1, FDFT1, CHRM3, ALDH4A1, RYR2, TFR2, MAPT, CHGA, TOP1, ANKRD36C, BLOC1S5, PKD1,
OAT, UBXN10, FNBP1L, NT5DC2, NFKBID, PINX1, TRUB1, PLEKHH2, PTTG1, SARS2, SMC6, IER3IP1, FAM167B, COPS7A, EPHX4, TMEM272, UBR2, MAPKAPK3, SHISAL2A, NOP53, UMAD1, NAA20, IL17RB, COA6, TMEM181,
PEX3, CHCHD4, ULBP3, CSGALNACT1, FRG1, DPH1, NIPSNAP2, CMTR2, TWIST1, PLD3, HDAC11, RPP25L, ZBTB39, DCDC2B, NXPH1, CCSER2, IL12A, NIPSNAP3A, SLCO3A1, AK8, FOXP2, SLC25A17, TTI1, PDS5B, SLC13A5,
DAB2, SLC35A1, RNF121, SLCO4C1, ZNF714, LRRC1, MID1, TMPRSS2, POLR3A, FSBP, KCNQ1, ANKRD55, TSHZ1, P3R3URF-PIK3R3, NOCT, IGFBP2, RPS29, TACC1, ZNF775, EIF5, HGF, EPHA7, OPTN, PTMA, NEDD1,
ABHD14A-ACY1, MAT1A, TSC22D1, EOLA1, MYLK3, ALYREF, ETFA, RGS11, COPB2, RNF115, TEKTIP1, GPR19, GNG10, UBE2F, CREB5, PDXP, CRACD, SLIT2, KRI1, SHLD2, ARHGEF7, METTL1, DUSP15, SLC35E2B, PDCD1,
SLC26A6, FOXR1, GSTP1, CKAP2L, TFB2M, BST1, DBR1, TTC7B, ADORA2B, ANKMY2, PLCD4, MAPDA, CD163L1, KLHDC8B, ARL10, VPS50, PANX2, ENGASE, CAP1, CKAP4, RIOK3, RYBP, FGF8, PNCK, SLC10A7,
MSANTD4, CDC25A, SH3RF2, KCNE3, FRYL, TMEM105, NKAPD1, GNB3, BLTP2, KEL, ZBTB7B, PPP1R9B, EXOC6, LRRC8C, PRMT3, TIGAR, MDN1, TMEM184C, TYMP, TOB2, NME1, PLPP5, TRAK1, USF3, EXD2,
CSK, ASPHD2, CCDC83, PRKCI, CDADC1, CSMD3, HNRNPUL2-BSCL2, DHRS13, ZNF296, SESN1, COG5, ZNF184, BTC, API5, NCOA6, HACD1, TIMM13, SCFD2, KRTAP20-2, ZNF324, PNN, ZNF557, PPM1J, FOSL2, TAF1D,
FAM161A, PAQR7, NCOA1, DNAI7, TSTD1, MRPL47, HID1, OTUB1, L2HGDH, RAVER1, PAGE5, TPT1, RB1, HIF3A, TYW1B, SERPING1, RUSC1, AACS, TRMT2A, UPRT, GLRX, ACAD11, HSPH1, PCDHGA9, ZNF764,
PRPS1, GLMP, C11orf91, MED24, ZNF607, ZNF668, RTL8C, CTSB, TNK1, CDH7, VRTN, CTSC, ZNF317, FLYWCH2, IFT46, PEG3, GBF1, MTERF3, CLEC16A, TPRN, LEFTY1, SEZ6L, FAXDC2, GBA2, SHISA2,
SLC2A2, APLP2, POC5, FANCE, ASAH2B, SUPV3L1, ERVMER34-1, TLCD3B, ZNF286B, DNAJC14, TPK1, SHFL, RTTN, ZNF808, LARP4B, WASHC3, FBXL20, YLPM1, CNBP, ACAD8, RCBTB2, TET3, INHBA, LTBR, CCNT2,
NATD1, SLC12A5, ACAA1, ABCF3, TRMT11, LIMK2, CYP2W1, FABP5, EML1, HTR1E, CAPN5, PHIP, RAB23, VMO1, FBXO42, SHC1, PEX16, PRKRA, RDM1, LGALS14, THRSP, PHLPP2, RNF217, HYAL3, SUSD6,
CDC14A, NANS, TK1, PRPF19, MCRIP1, SULT2A1, CNTFR, TOPORS, PHPT1, FCRL3, ADPRM, CORO1A, NEUROG1, LYSMD4, NIT2, TSR2, IGLV3-12, KCNN4, COLGALT1, NDST1, LRRC56, NPAS2, UBR3, METTL9, CHST10,
MYO1D, GPATCH1, ZCCHC12, IRGQ, CAMK2B, PIGY, ROBO3, ZDHHC22, UBP1, ARHGAP1, PA2G4, MFNG, RETREG2, RPRD2, LSM6, WSB1, HSD17B6, ATP8B4, CT55, PMPCB, PHACTR4, TM9SF1, LEF1, SRPK1, PDCD2,
NHP2, RRS1, DYNC2H1, TNS1, KRT13, ZNF302, SRSF12, TRHDE, ARHGAP45, FLYWCH1, MIX23, SPTY2D1, TEDC1, ZNF888, LANCL1, RFC5, ODR4, CD52, NT5DC4, DLL4, N4BP3, GABPA, WFS1, ZNF490, SLC48A1,
EEF1B2, ARID4A, ZMAT4, COX15, ABI1, CRYZ, SEC11C, SPON2, ZNF540, OLA1, ING4, MPHOSPH10, FAP, ZNF667, MEAK7, F11R, NSUN7, CDK5R1, PPP1R14B, RTKN2, ZNF609, SHANK2, HMGCS1, NUAK1, SLC38A2,
NSMCE2, NAPRT, CHCHD1, TNFSF12, SMIM20, SAP130, SRGAP2, FBXL13, RPL39, C10orf71, PEBP1, CLIP1, FITM2, ROMO1, DCAF8, ZCWPW2, ELAVL1, VDAC3, NEDD4L, PTGR3, TMCC1, MOB4, ZNF382, WRAP53, PPRC1,
ACVRL1, MYO5C, HIGD1C, GBP3, POLM, NSL1, C1orf198, SOD1, TMEM127, MAPKBP1, PLEKHA5, TSPAN5, PDSS2, UBR5, CSNK2A1, SARAF, EVC, PAN3, SLC25A23, KCTD15, TMC3, INAFM1, NKIRAS2, ZNF584, EPG5,
EPPIN, SH3PXD2A, NECAB3, PDGFC, KRTAP10-6, AATF, VPS26B, RPS6KA5, TTC14, SUGP2, QTMAN, SNX8, ANKRD39, ZC3H4, DAZAP2, EGFL7, VWA7, SRSF5, CFAP45, ZNF182, C19orf73, PPP1R42, CIAPIN1, NSG1, PI4KB,
HOXB2, RBBP6, RBM45, ERH, ELMO2, PLS3, TRDV3, ADGRG2, DCTN4, FLT3, FMO5, RWDD3, YTHDF1, USP10, ATE1, IDNK, PPM1A, BMP4, SH2B2, KDSR, MMAA, PEMT, AHCYL1, H2BC9, NUDCD2,
PRPF40B, AGRN, PBX4, MCRIP2, TINCR, CDH22, FASN, SACK1H, DCAF4L2, LMNB2, PHLDB3, ZDHHC11B, IMPDH1, OLFML2A, PDE12, GCSH, SLC39A5, MKRN2OS, TMEM35B, NPTN, MAPK14, TFAM, ZNF12, LNP1, CD3G,
WNT2B, DDIAS, TMOD1, VARS1, NDUFS2, GATAD2A, HTT, INTS2, GNL3, ZBTB49, IPPK, TUBA4B, RUFY1, ARID3A, SIMC1, C19orf48P, DCAF11, MAP3K11, BUB1, HHEX, NLN, ZNF207, KIAA1614, ATP6AP1, SAFB,
HTR1B, DNMBP, ZRANB2, TRIM44, MAP3K15, AGPAT2, ESS2, BANP, PRR15L, LCTL, ZNF787, CRABP2, FN3KRP, TCFL5, ATF3, SMOX, RNF39, ELOVL4, ZBED6, KATNIP, ZFP92, COL11A1, GLYATL2, CTCFL, DENND2A,
AMH, CARD14, WDR37, HDAC9, MIA2, CENPM, ATP6V1H, CCDC134, ZNF620, TFPI2, BFSP1, SPACA9, KDM7A, SORL1, NOP9, RTCB, SOX6, MESD, NACC2, MYBBP1A, ZNF800, HAAO, SLC10A4, DNMT3L, CPNE4,
TMC6, SMC2, MARK4, CBX1, NAA15, DRICH1, ACLY, C1QL2, PPM1M, RBM33, KLHL33, SCAMP4, STRADB, GPX8, CPSF6, APOBEC3C, HCST, CEP19, WDR86, SH3KBP1, HOMER3, MLXIP, ATR, TMEM273, C14orf119,
ZSWIM6, PTOV1, DUSP4, TGDS, ADGRE5, UQCRH, CHCHD5, SPDEF, WASHC2C, TTC19, CRADD, IGFBP5, MZT2B, CCDC28A-AS1, LRP3, SPAG9, EYA3, DHX36, UBE2B, TMEM239, SOX7, RSBN1, SCTR, NUDT3, SFXN2,
ATP5MJ, LASP1, ZNF10, RGL3, IFI27L2, CCDC188, UFSP1, PHYHD1, PRELID2, MMUT, COPS3, KPNB1, RIDA, LRRC15, TSPAN2, ATP5F1E, NIPAL1, SEMA4C, MRNIP, CFAP95, CLIP4, GOLGB1, RAB9A, POP1, UBAP1,
ZNF587B, EDNRA, GYG1, SEPTIN3, PKM, RPS17, NUDC, ZNF8, KDM5C, FZD5, CISH, GRK3, TMT1A, ATOX1, MRPS18A, TRAF2, FAM76B, TRIM66, IL11RA, PXN, XKRX, TNFRSF25, CALML5, LRRCC1, FREY1,
KCTD18, BICD2, FMN2, RGS2, CALB2, REL, DDX60L, ABI3, LHX4, RINT1, KIDINS220, ZNF347, TM4SF4, MOXD1, DUSP1, IL6, PLOD2, PSMD10, AKAP5, ODAD4, NRROS, TFPI, PALM, RNF11, GALE,
ANKRD42, TAT, ING2, KCNJ14, TRIM6, HNRNPL, CTSO, TRIM61, LPIN3, KCTD7, MFSD6, FAM24B, TRPA1, CDH11, KCTD20, ZNF597, CFD, C1QL1, MAP1LC3A, FUT7, TRAJ31, CSF2RA, SEC11A, DTX4, ENDOV,
ARSK, YTHDF2, AHCTF1, AMDHD2, GALNT14, GAS7, NPAT, TOB1, TIMP1, FLT1, CAPZA1, SYNPO2, ACADVL, EHD4, GPHRA, VLDLR, SLC24A4, PLA2G15, GAL, NUCB2, GPI, SULT4A1, ACTR5, AKR7L, STMN4,
NPDC1, POC1B-GALNT4, BRF1, TRMT5, TMEM258, JADE2, CDC34, SYVN1, F2R, GSPT1, NR4A3, SLC16A1, MTFR1L, SELL, NCCRP1, FNDC10, ANKEF1, CHL1, PSMB11, LSM14B, PRPS2, ZNF451, RCOR3, CFAP276, NUP43,
SPRED2, XPO5, CCDC78, MIR9-1HG, SLC71A3P, CDKN2C, COQ10B, DOC2A, TSN, TMEM208, RNF168, BMERB1, HEMK2, IGLV3-19, HERC2, PURB, PNPLA6, FER, BOK, EP400P1, TIMM50, JPT2, COL16A1, CNP, ANKIB1,
CDK13, ZNF286A, ATP6V1C1, FEZ2, METTL21A, TYSND1, TEPSIN, MX1, COL12A1, RSL24D1, HOOK3, PHKG2, MZB1, ZNF559, USH1G, SCNN1G, SAT2, SEMA3F, CDCA3, EHBP1, PBDC1, BIRC5, SLC37A1, GATA6, SACK1G,
PDE10A, ZNF496, KLHL8, FAM222A, NT5C3B, SLC26A1, HMGB3, AMMECR1, A2M, PIGO, SHROOM2, CHCHD6, AXIN1, KHSRP, KCNK5, PTPRN, RAD51D, PRR14L, ACAP2, LTBP2, TIGD7, CHKB-CPT1B, IL12RB2, PDE9A, STAMBPL1,
RARRES2, GLI3, SLC8A3, FAM222B, IQANK1, DDX24, RAB26, CHMP5, KCNS2, KCNC1, CCDC186, NR1H2, C12orf60, PCCB, PFDN2, ZNF846, CTNNB1, CCDC86, MZT2A, NOA1, AKR1D1, RPL8, LRRC75B, ZNF556, IL40,
RASSF10, INPP5E, FANCL, PM20D2, POLR3F, SNX10, PTER, SYNRG, PRDX6, KATNBL1, ZNF660, TMEM88, EFL1, PILRA, TMEM53, PSMD7, TESPA1, CDK4, NPY, COL13A1, AGL, ASCC1, UPK3B, SMAP2, DNAAF3,
TBX1, BAG2, IKBIP, HAPLN3, IKBKE, UQCC5, HDAC6, SPATA6L, SLC12A6, KIAA0319, TSPAN14, ZBTB25, RCC1, SOX2, ASB3, PERCC1, TMEM143, HDC, ITIH4, MYO1G, APOBR, PRMT5, RPS4X, TBC1D22A, SPECC1L,
ZNF284, SAAL1, PLPP2, CASS4, EVL, MATN1, SNAPC2, MOCS1, G2E3, CCDC61, HSPA8, VPS13A, DNAAF6, CSE1L, PTCD3, RASL11A, TMPRSS6, CASP2, MB, DHDDS, GDPD4, TTBK2, RPL22L1, TGFBRAP1, NDEL1,
SYNPO, ZNF445, NSMAF, TCP10L, ORC6, EDIL3, SLC66A1, LNPK, PSMD12, PODN, SCG5, AGMAT, ROM1, MIOS, KIF1B, GARIN2, NUP93, CTSD, RAD51C, E4F1, OSR2, TLR4, ACTR2, GPR176, PLGRKT
